hyperekplexia
Drosophila melanogaster, Alliance of Genome Resources disease annotations

A nervous system disease characterized by an exaggerated startle response to sudden, unexpected auditory or tactile stimuli and hypertonia.

Identifier: DOID:0060695
Synonyms: congenital stiff man syndrome; exagerrated startle reflex; exaggerated startle reaction; hyperekplexias; Kok disease; startle disease
Parent terms: is a central nervous system disease; is a Muscle Rigidity
Child terms with annotated genes: hyperekplexia 1 (6); hyperekplexia 2 (3); hyperekplexia 3 (1); developmental and epileptic encephalopathy 8 (1); hyperekplexia 4 (2); Stiff-Person syndrome (3)
Evidence codes: IEA electronic annotation

Associated genes (6):
- alka (alkaliphile): implicated via orthology, IEA based on Glra1 (Mmu)
- GluClalpha (Glutamate-gated chloride channel subunit alpha): implicated via orthology, IEA based on Glra1 (Mmu), glra1 (Dre)
- ort (ora transientless): implicated via orthology, IEA based on Glra1 (Mmu), glra1 (Dre)
- HisCl1 (Histamine-gated chloride channel subunit 1): implicated via orthology, IEA based on Glra1 (Mmu), glra1 (Dre)
- pHCl-1 (pH-sensitive chloride channel 1): implicated via orthology, IEA based on Glra1 (Mmu), glra1 (Dre)
- CG6927 (uncharacterized protein): implicated via orthology, IEA based on Glra1 (Mmu)

Further genes annotated to more specific terms (8):
CG4701, Gad1, GlyT, Mfe2, milt, nmd, Rdl, RhoGEF3
